GO term: acetylputrescine deacetylase activity
Species: Homo sapiens
Database: Gene Ontology annotations
Description: Catalysis of the reaction: N-acetylputrescine + H2O = acetate + putrescine.
Identifier: GO:0047609
Parent terms: is a hydrolase activity, acting on carbon-nitrogen (but not peptide) bonds, in linear amides; is a deacetylase activity
Aspect: molecular function
Evidence codes: EXP inferred from experiment; IEA electronic annotation

Genes annotated directly (1):
- HDAC10 (histone deacetylase 10): enables, EXP PMID:28516954; IEA
